Set: familial hypobetalipoproteinemia
Species: Homo sapiens
Database: Harmonizome dataset GAD Gene-Disease Associations
Description: A hypolipoproteinemia that is characterized by an inablility to fully absorb dietary fats, cholesterol and fat-soluble vitamins, has_physical_basis_in an autosomal recessive disorder of lipid metabolism caused by mutation of the microsomal triglyceride transfer protein that catalyzes the transport of lipids (TRIGLYCERIDES; CHOLESTEROL ESTERS; PHOSPHOLIPIDS) and is required in the secretion of BETA-LIPOPROTEINS (low density lipoproteins or LDL). (Human Disease Ontology, DOID_1386)
Set type: disease
Association: gene-disease associations curated from genetic association studies
Measurement: genetic association by data aggregation from genome-wide association and other genetic association studies

Genes (1):
APOB
